Gene set: itga8
Organism: Homo sapiens
Source: Harmonizome dataset GeneRIF Biological Term Annotations
Set type: biological term
Association: gene-biological term associations from literature-supported statements describing functions of genes
Measurement: association by literature curation
integrin, alpha 8. Integrins are heterodimeric transmembrane receptor proteins that mediate numerous cellular processes including cell adhesion, cytoskeletal rearrangement, and activation of cell signaling pathways. Integrins are composed of alpha and beta subunits. This gene encodes the alpha 8 subunit of the heterodimeric integrin alpha8beta1 protein. The encoded protein is a single-pass type 1 membrane protein that contains multiple FG-GAP repeats. This repeat is predicted to fold into a beta propeller structure. This gene regulates the recruitment of mesenchymal cells into epithelial structures, mediates cell-cell interactions, and regulates neurite outgrowth of sensory and motor neurons. The integrin alpha8beta1 protein thus plays an important role in wound-healing and organogenesis. Mutations in this gene have been associated with renal hypodysplasia/aplasia-1 (RHDA1) and with several animal models of chronic kidney disease. Alternate splicing results in multiple transcript variants encoding distinct isoforms. [provided by RefSeq, Apr 2014] (NCBI Entrez Gene Database, 8516)

Genes (6):
- FRAS1 (Fraser extracellular matrix complex subunit 1)
- FREM1 (FRAS1 related extracellular matrix 1)
- FREM2 (FRAS1 related extracellular matrix 2)
- GREM1 (gremlin 1, DAN family BMP antagonist)
- GRIP1 (glutamate receptor interacting protein 1)
- ITGA8 (integrin subunit alpha 8)
